# lung-associated mesenchyme development

Organism: Gallus gallus
Source: Gene Ontology annotations
Aspect: biological process
Evidence codes: IEA electronic annotation

The biological process whose specific outcome is the progression of a lung-associated mesenchyme from an initial condition to its mature state. This process begins with the formation of lung-associated mesenchyme and ends with the mature structure. Lung-associated mesenchyme is the tissue made up of loosely connected mesenchymal cells in the lung.

Genes annotated directly (1):
- WNT11 (Wnt family member 11): involved in, IEA

Identifier: GO:0060484
Synonyms: lung mesenchyme development; pulmonary mesenchyme development
Parent terms: is a mesenchyme development; part of lung development
